Organism: Drosophila melanogaster
Source: Alliance of Genome Resources curated wild-type expression

Genes expressed here (1):
- Sxl (Sex lethal): (adult stage, in situ reporter) PMID:22592945

Structure: adult local interneuron of the ventral ALv2 neuroblast
Local interneuron of the adult antennal lobe that develops from the ALv2 neuroblast.
Identifier: FBbt:00007393
Synonyms: v2LN
Parent terms: is a supraesophageal ganglion neuron; is a adult antennal lobe local neuron; is a adult ALv2 lineage neuron
